Organism: Homo sapiens
Source: Enrichr library Rare Diseases AutoRIF ARCHS4 Predictions
Set type: genes associated with a disease
Resource: https://amp.pharm.mssm.edu/geneshot/

Genes (200):
ABCC2, ABCC6, ABCC6P1, ACAA2, ACY1, AFMID, AHCY, AIMP2, AKR1D1, ALG14, ALG8, ANAPC11, ANAPC15, AP006285.1, AP006285.2, AP5S1, APOA2, ATAD2, AUNIP, AURKA, BOLA2, BPNT1, BRIX1, BUD23, C21orf58,
C2orf81, C4BPB, C5, CCT3, CDCA4, CDK7, CEP43, CHAF1B, CHEK1, CKS1B, CNPY2, COMMD4, CSNK2B, DCDC2, DCTPP1, DHODH, DKC1, DLEU1, DPAGT1, DTYMK, DYNC2I2, EBPL, EIF3I, EIF6, EMC4,
ESCO2, ETFA, EXO1, EXOSC3, F2, FAAP24, FBXO22, FEN1, FGA, FGB, FGL1, FMO5, GALE, GCAT, GINS2, GINS4, GMNN, HAUS5, HAUS8, HINT1, HMBS, HMGCS2, HPX, IFT25, KLB,
LSM3, LSM7, MCM10, MEA1, METTL2A, MIA2, MIXL1, MOGAT3, MRPL11, MRPL14, MRPL36, MRPL37, MRPL4, MRPL47, MRPL55, MRPL57, MRPS15, MRPS16, MRPS17, MRPS23, MRPS24, MRTO4, MTFMT, MTHFD1, NDUFS8,
NHP2, NME1, NOL7, NUDC, NXT1, PARK7, PARL, PCLAF, PHB1, PLPP2, PMPCA, PNPT1, POLA2, POLR1C, POLR1G, POLR2F, POLR2H, POLR3K, PPIA, PPIE, PPIH, PRDX4, PRPSAP1, PSMA5, PSMA7,
PSMB1, PSMB6, PSMC2, PSMG1, PTCD1, PXMP4, RAD51, RAD51C, RAD51D, RBBP7, RCL1, REXO2, RFC2, RFC3, RHBG, RNASEH2A, RP11-307A17.2, RP11-345J4.5, RP11-377D9.1, RP11-423H2.1, RPA3, RPL26L1, RPS18, RPS27L, RPUSD3,
RSL1D1, RUVBL1, RUVBL2, SEC14L4, SEC61B, SELENOH, SF3A3, SF3B5, SHCBP1, SHMT1, SIVA1, SKA1, SKP2, SLC13A5, SLC27A5, SMLR1, SNRNP40, SNRPB, SNRPC, SNU13, SPC24, SPRYD4, SSBP1, STRA13, SYAP1,
TCF23, TECR, TIMM13, TIMM21, TIMM23, TIMM50, TK1, TMEM14B, TMEM14C, TOMM5, TOMM6, TRMT112, TRUB2, TSLIG1, TUBG1, TYMS, UBB, UNC93A, UQCC3, UROD, VTN, WDR62, YIF1A, ZBTB8B, ZNHIT3

Gene set: Trichothiodystrophy photosensitive
